Gene set: cell-cell adhesion mediated by cadherin
Species: Homo sapiens
Database: Harmonizome dataset GO Biological Process Annotations 2025
Description: The attachment of one cell to another cell via a cadherin, transmembrane proteins having repeating extracellular calcium ion binding domains. (Gene Ontology, GO_0044331)
Link: http://amigo.geneontology.org/amigo/term/GO:0044331
Set type: biological process
Association: gene-biological process associations from curated gene annotations
Measurement: association by literature curation

Genes (27):
- AFDN (afadin, adherens junction formation factor)
- CDH10 (cadherin 10)
- CDH11 (cadherin 11)
- CDH12 (cadherin 12)
- CDH13 (cadherin 13)
- CDH15 (cadherin 15)
- CDH17 (cadherin 17)
- CDH18 (cadherin 18)
- CDH19 (cadherin 19)
- CDH2 (cadherin 2)
- CDH20 (cadherin 20)
- CDH22 (cadherin 22)
- CDH24 (cadherin 24)
- CDH26 (cadherin 26)
- CDH4 (cadherin 4)
- CDH5 (cadherin 5)
- CDH6 (cadherin 6)
- CDH8 (cadherin 8)
- CDH9 (cadherin 9)
- CDHR2 (cadherin related family member 2)
- CDHR3 (cadherin related family member 3)
- CTNNB1 (catenin beta 1)
- CTNND1 (catenin delta 1)
- FER (FER tyrosine kinase)
- FZR1 (fizzy and cell division cycle 20 related 1)
- MMP24 (matrix metallopeptidase 24)
- PLEKHA7 (pleckstrin homology domain containing A7)
